Gene set: GOMF_PHOSPHATIDYLINOSITOL_4_5_BISPHOSPHATE_5_PHOSPHATASE_ACTIVITY
Species: Mus musculus
Database: MSigDB 2026.2.Mm, GO molecular function
Description: phosphatidylinositol-4,5-bisphosphate 5-phosphatase activity
Exact source: GO:0004439

Members (11):
- Plcd1 (phospholipase C, delta 1)
- Inpp5k (inositol polyphosphate 5-phosphatase K)
- Fig4 (FIG4 phosphoinositide 5-phosphatase)
- Synj1 (synaptojanin 1)
- Ocrl (OCRL, inositol polyphosphate-5-phosphatase)
- Synj2 (synaptojanin 2)
- Inpp5d (inositol polyphosphate-5-phosphatase D)
- Inpp5j (inositol polyphosphate 5-phosphatase J)
- Inpp5e (inositol polyphosphate-5-phosphatase E)
- Inpp5b (inositol polyphosphate-5-phosphatase B)
- Ptprq (protein tyrosine phosphatase receptor type Q)
